Phenotype: absent primordial germ cells
Species: Mus musculus
Database: Mouse Genome Informatics, Mammalian Phenotype annotations of single-gene genotypes
Description: absence of a mesodermally-derived, most primitive undifferentiated sex cell, that originates in the allantois and migrates through the hindgut and into the gonadal ridge
Identifier: MP:0008393
Synonyms: absent PGCs
Parent terms: is a decreased primordial germ cell number

Genes whose perturbation gives this phenotype (6):
- Kitl (kit ligand): Kitl<Sl-20J>/Kitl<Sl-20J> PMID:12881302; Kitl<Sl-gb>/Kitl<Sl-gb> PMID:15917341
- Mad2l2 (MAD2 mitotic arrest deficient-like 2): Mad2l2<tm1Ymu>/Mad2l2<tm1Ymu> PMID:23463509; Mad2l2<tm1.1Mpz>/Mad2l2<tm1.1Mpz> PMID:24009519
- Prdm1 (PR domain containing 1, with ZNF domain): Prdm1<tm1.1Clme>/Prdm1<tm2Rob> PMID:15750184
- Bmp8b (bone morphogenetic protein 8b): Bmp8b<tm1Blh>/Bmp8b<tm1Blh> PMID:10894154
- Smad1 (SMAD family member 1): Smad1<tm1Sor>/Smad1<tm1Sor> PMID:15198985; Smad1<tm2Sor>/Smad1<tm2Sor> PMID:15198985; Smad1<tm1Tako>/Smad1<tm1Tako> PMID:12351174
- Bmp4 (bone morphogenetic protein 4): Bmp4<tm1Blh>/Bmp4<tm1Blh> PMID:10049358; Bmp4<tm2Blh>/Bmp4<tm2Blh> PMID:10049358
